# caudal fin blood vessel

Organism: Danio rerio
Source: Alliance of Genome Resources curated wild-type expression
Aspect: zebrafish anatomy

Blood vessel located within the caudal fin.

Genes expressed here (1):
- notch3 (notch receptor 3): (Adult, RNA in situ) PMID:23720232

Identifier: ZFA:0005304
Parent terms: is a anatomical entity; is a fin blood vessel; part of caudal fin vasculature
